# PD132683

Organism: Homo sapiens
Source: Probes & Drugs

Targets (7):
- ADRB2 (adrenoceptor beta 2): biochemical pActivity 4.56; cellular pActivity 5.47
- CYP2D6 (cytochrome P450 family 2 subfamily D member 6 (gene/pseudogene)): biochemical pActivity 5.05
- CYP3A4 (cytochrome P450 family 3 subfamily A member 4): biochemical pActivity 4.6
- HIF1A (hypoxia inducible factor 1 subunit alpha): biochemical pActivity 6.1
- HSD17B10 (hydroxysteroid 17-beta dehydrogenase 10): biochemical pActivity 4.9
- MAPK1 (mitogen-activated protein kinase 1): biochemical pActivity 5.0
- TSHR (thyroid stimulating hormone receptor): biochemical pActivity 4.7
